GO term: phosphoprotein binding
Species: Homo sapiens
Database: Gene Ontology annotations
Description: Binding to a phosphorylated protein.
Identifier: GO:0051219
Synonyms: phosphorylated protein binding
Parent terms: is a protein binding
Child terms with annotated genes: protein phosphorylated amino acid binding (59)
Aspect: molecular function
Evidence codes: IDA direct assay; IEA electronic annotation; IMP mutant phenotype; IPI physical interaction; ISS sequence or structural similarity; NAS non-traceable author statement

Genes annotated directly (28):
- APTX (aprataxin): enables, IPI with MDC1 PMID:20008512
- EPB41 (erythrocyte membrane protein band 4.1): enables, IMP (has input NUMA1) PMID:20109190
- IGF2R (insulin like growth factor 2 receptor): enables, IDA PMID:10900005
- LRP11 (LDL receptor related protein 11): enables, IMP PMID:17620599
- MEN1 (menin 1): enables, IPI with POLR2A PMID:14992727
- MID1 (midline 1): enables, IPI with UniProtKB:Q61249 PMID:11806752; IEA
- MID2 (midline 2): enables, IPI with UniProtKB:Q61249 PMID:11806752; IEA
- MTOR (mechanistic target of rapamycin kinase): enables, IPI with UBQLN1 PMID:11853878
- PAFAH1B1 (platelet activating factor acetylhydrolase 1b regulatory subunit 1): enables, ISS; IEA
- PHF6 (PHD finger protein 6): enables, IPI with NPM1 PMID:22720776
- PIH1D1 (PIH1 domain containing 1): enables, IPI with TELO2 PMID:20864032
- PIN1 (peptidylprolyl cis/trans isomerase, NIMA-interacting 1): enables, IEA; ISS (occurs in brain; has input ATP; has input MAPT) PMID:23362255
- PITX2 (paired like homeodomain 2): enables, IPI with NUCLEOLIN PMID:19174163
- PKD2 (polycystin 2, transient receptor potential cation channel): enables, IPI with PRKCSH PMID:19801576
- PLAT (plasminogen activator, tissue type): enables, IPI with UniProtKB:B2Z898 PMID:8186264; IPI with UniProtKB:P02663 PMID:8186264; IPI with UniProtKB:P02668 PMID:8186264
- PRKCSH (PRKCSH beta subunit of glucosidase II): enables, IPI with PKD2 PMID:19801576
- RB1 (RB transcriptional corepressor 1): enables, IPI with RB1 PMID:16360038
- RRAGA (Ras related GTP binding A): enables, IDA PMID:8995684
- SNCA (synuclein alpha): enables, IDA PMID:21127069
- SRC (SRC proto-oncogene, non-receptor tyrosine kinase): enables, IPI with MVP (part of negative regulation of epidermal growth factor receptor signaling pathway) PMID:16441665
- TBK1 (TANK binding kinase 1): enables, IPI with TICAM1 PMID:14530355
- TBL2 (transducin beta like 2): enables, IDA (has input EIF2AK3; happens during response to endoplasmic reticulum stress) PMID:25393282
- THRAP3 (thyroid hormone receptor associated protein 3): enables, IDA PMID:20932480
- TOX3 (TOX high mobility group box family member 3): enables, IPI with CREB1 PMID:21172805
- TRPV1 (transient receptor potential cation channel subfamily V member 1): enables, IPI with PRKCSH PMID:19801576
- URI1 (URI1 prefoldin like chaperone): enables, IPI with TELO2 PMID:20864032
- YWHAB (tyrosine 3-monooxygenase/tryptophan 5-monooxygenase activation protein beta): enables, IPI with HDAC5 PMID:10869435
- YWHAE (tyrosine 3-monooxygenase/tryptophan 5-monooxygenase activation protein epsilon): enables, IPI with HDAC5 PMID:10869435

Genes annotated directly: enables, IEA (12):
- ARR3 (arrestin 3)
- BBS1 (Bardet-Biedl syndrome 1)
- CBX4 (chromobox 4)
- CRMP1 (collapsin response mediator protein 1)
- DPYS (dihydropyrimidinase)
- DPYSL3 (dihydropyrimidinase like 3)
- FKBP4 (FKBP prolyl isomerase 4)
- GPRIN1 (G protein regulated inducer of neurite outgrowth 1)
- LYN (LYN proto-oncogene, Src family tyrosine kinase)
- SAG (S-antigen visual arrestin)
- SFN (stratifin)
- UBASH3B (ubiquitin associated and SH3 domain containing B)

Complexes and other annotated entities (1):
- SMG5-SMG7, nonsense-mediated decay complex: enables, NAS PMID:23348841

Further genes annotated to more specific terms (55):
STAP1, SHD, MAPK1, SH3BP2, IRS1, FBXW7, CBL, SLA, MAPK3, BCAR3, SH2D3A, PIK3R1, PIK3R2, RASA1, SH2D3C, GRB2, SHF, FGR, PCIF1, CBLB, SHC1, SYK, LEO1, LDLRAP1, SCAF4,
CRKL, GRAP, VAV2, NEDD4, PIK3R3, CRK, NCK2, LCK, SAMSN1, PTPN11, ZAP70, YES1, ABL2, CBLC, GRAP2, SHE, PTPN6, SOCS3, PTPN3, PFN1, ABL1, SHC3, VAV1, HCK, PLCG2,
SCAF8, SHB, PTPN5, BTRC, YWHAZ
